pronephric nephron tubule epithelial cell differentiation
Danio rerio, FishEnrichr library Phenotype GeneRIF Predicted zscore

Set type: genes predicted for the term from their co-expression with genes already linked to it

Genes (106):
- ahctf1 (AT-hook containing transcription factor 1)
- ajuba (ajuba LIM protein)
- aqp3a (aquaporin 3a)
- arf1 (ARF GTPase 1)
- aurka (aurora kinase A)
- aurkb (aurora kinase B)
- bmb (brambleberry)
- bmp15 (bone morphogenetic protein 15)
- brca2 (BRCA2 DNA repair associated)
- buc (bucky ball)
- ca15b (carbonic anhydrase 15b)
- calcrla (calcitonin receptor like receptor a)
- caprin2 (caprin family member 2)
- cd2ap (CD2 associated protein)
- cdc6 (cell division cycle 6 homolog (S. cerevisiae))
- cdh1 (cadherin 1, type 1, E-cadherin (epithelial))
- cdk2 (cyclin dependent kinase 2)
- cdt1 (chromatin licensing and DNA replication factor 1)
- cfl1l (cofilin 1 (non-muscle), like)
- cldnb (claudin b)
- cldne (claudin e)
- cnot8 (CCR4-NOT transcription complex, subunit 8)
- cnp (2',3'-cyclic nucleotide 3' phosphodiesterase)
- creb3l2 (cAMP responsive element binding protein 3 like 2)
- csnk1da (casein kinase 1, delta a)
- ctnna1 (catenin alpha 1)
- ctnnb2 (catenin, beta 2)
- cxadr (CXADR cell adhesion molecule)
- cyp11a1.1 (cytochrome P450 family 11 subfamily A member 1, tandem duplicate 1)
- cyp1c1 (cytochrome P450, family 1, subfamily C, polypeptide 1)
- dazl (deleted in azoospermia like)
- ddx39ab (DExD-box helicase 39Ab)
- desi2 (desumoylating isopeptidase 2)
- dlx3b (distal-less homeobox 3b)
- dnmt1 (DNA methyltransferase 1)
- dock1 (dedicator of cytokinesis 1)
- dtl (denticleless E3 ubiquitin protein ligase adapter)
- elovl7b (ELOVL fatty acid elongase 7b)
- eomesa (eomesodermin homolog a)
- esco2 (establishment of sister chromatid cohesion N-acetyltransferase 2)
- fdx1 (ferredoxin 1)
- fgfr1a (fibroblast growth factor receptor 1a)
- flii (FLII actin remodeling protein)
- foxc1b (forkhead box C1b)
- foxq1a (forkhead box Q1a)
- foxq1b (forkhead box Q1b)
- gdf3 (growth differentiation factor 3)
- grhl1 (grainyhead like transcription factor 1)
- grhl3 (grainyhead like transcription factor 3)
- gspt1l (G1 to S phase transition 1, like)
- hcfc1a (host cell factor C1a)
- hmgcs1 (3-hydroxy-3-methylglutaryl-CoA synthase 1 (soluble))
- hmmr (hyaluronan mediated motility receptor)
- irag2 (inositol 1,4,5-triphosphate receptor associated 2)
- ism1 (isthmin 1)
- itga6b (integrin subunit alpha 6b)
- itgav (integrin subunit alpha V)
- itgb3a (integrin subunit beta 3a)
- itpr3 (inositol 1,4,5-trisphosphate receptor, type 3)
- jmjd6 (jumonji domain containing 6, arginine demethylase and lysine hydroxylase)
- jupa (junction plakoglobin a)
- kif11 (kinesin family member 11)
- lnx2b (ligand of numb-protein X 2b)
- loxa (lysyl oxidase a)
- lum (lumican)
- mid1ip1l (MID1 interacting protein 1, like)
- mmp14a (matrix metallopeptidase 14a (membrane-inserted))
- mmp2 (matrix metallopeptidase 2)
- mtrex (Mtr4 exosome RNA helicase)
- myh9a (myosin, heavy chain 9a, non-muscle)
- mylipa (myosin regulatory light chain interacting protein a)
- ncapd2 (non-SMC condensin I complex, subunit D2)
- ncaph (non-SMC condensin I complex, subunit H)
- nus1 (NUS1 dehydrodolichyl diphosphate synthase subunit)
- p4ha2 (procollagen-proline, 2-oxoglutarate 4-dioxygenase (proline 4-hydroxylase), alpha polypeptide 2)
- pak4 (p21 protein (Cdc42/Rac)-activated kinase 4)
- pard6gb (par-6 family cell polarity regulator gamma b)
- pitpnaa (phosphatidylinositol transfer protein, alpha a)
- plk1 (polo-like kinase 1 (Drosophila))
- plxnb2a.1 (plexin b2a, tandem duplicate 1)
- prmt6 (protein arginine methyltransferase 6)
- ptges (prostaglandin E synthase)
- pwp2h (PWP2 small subunit processome component)
- rac1a (Rac family small GTPase 1a)
- racgap1 (Rac GTPase activating protein 1)
- rarab (retinoic acid receptor, alpha b)
- rbpja (recombination signal binding protein for immunoglobulin kappa J region a)
- ror2 (receptor tyrosine kinase-like orphan receptor 2)
- rrm2 (ribonucleotide reductase M2 polypeptide)
- sass6 (SAS-6 centriolar assembly protein)
- slc25a25a (solute carrier family 25 member 25a)
- slc26a2 (solute carrier family 26 member 2)
- smad5 (SMAD family member 5)
- snai1a (snail family zinc finger 1a)
- sox19b (SRY-box transcription factor 19b)
- spint1a (serine peptidase inhibitor, Kunitz type 1 a)
- st14a (ST14 transmembrane serine protease matriptase a)
- tjp3 (tight junction protein 3)
- tmprss4a (transmembrane serine protease 4a)
- tnpo2a (transportin 2a)
- top2a (DNA topoisomerase II alpha)
- tp63 (tumor protein p63)
- tpcn2 (two pore segment channel 2)
- uhrf1 (ubiquitin-like with PHD and ring finger domains 1)
- unga (uracil DNA glycosylase a)
- wls (Wnt ligand secretion mediator)
